Organism: Homo sapiens
Source: Human Phenotype Ontology gene annotations
Further genes annotated only to more specific terms: 1562

Genes with this phenotype in their diseases (7):
- ACVRL1 (activin A receptor like type 1): Hereditary hemorrhagic telangiectasia (ORPHA:774, frequent)
- BAP1 (BRCA1 associated deubiquitinase 1): Pleural mesothelioma (ORPHA:50251, occasional)
- ENG (endoglin): Hereditary hemorrhagic telangiectasia (ORPHA:774, frequent)
- GDF2 (growth differentiation factor 2): Hereditary hemorrhagic telangiectasia (ORPHA:774, frequent)
- NT5E (5'-nucleotidase ecto): Hereditary arterial and articular multiple calcification syndrome (ORPHA:289601, very frequent)
- SLC29A3 (solute carrier family 29 member 3): H syndrome (ORPHA:168569, occasional)
- SMAD4 (SMAD family member 4): Hereditary hemorrhagic telangiectasia (ORPHA:774, frequent)

Phenotype: Abnormal cardiovascular system physiology
Abnormal functionality of the cardiovascular system.
Identifier: HP:0011025
Synonyms: Abnormality of cardiovascular system physiology
Parent terms: is a Abnormality of the cardiovascular system
Child terms with annotated genes: Syncope (141); Congestive heart failure (276); Angina pectoris (36); Reduced systolic function (25); Abnormality of blood circulation (383); Abnormal cardiac atrial physiology (1); Abnormal vascular physiology (371); Abnormal cardiac ventricular function (179); Abnormality of cardiovascular system electrophysiology (606); Abnormal systemic blood pressure (607); Shock (18); Abnormal heart valve physiology (427); Abnormal heart sound (49); Presyncope (5); Acute coronary syndrome (115); Chronotropic incompetence (2); Abnormal fetal cardiovascular physiology (3); Failure to elevate ammonia on ischemic exercise (1)
